# larval defecation defect

Organism: Caenorhabditis elegans
Source: WormBase phenotype annotations

Animals fail to expel fecal matter during the larval stage.

Genes whose perturbation gives this phenotype (1):
- wts-1 (Serine/threonine-protein kinase WARTS homolog): (allele) WBPaper00034726

Identifier: WBPhenotype:0001092
Parent terms: is a larval defecation variant
